Set: mec
Species: Homo sapiens
Database: Harmonizome dataset GeneRIF Biological Term Annotations
Set type: biological term
Association: gene-biological term associations from literature-supported statements describing functions of genes
Measurement: association by literature curation

Genes (9):
- AREG (amphiregulin)
- BZW1 (basic leucine zipper and W2 domains 1)
- CRTC1 (CREB regulated transcription coactivator 1)
- EGFR (epidermal growth factor receptor)
- MAML2 (mastermind like transcriptional coactivator 2)
- MAPK1 (mitogen-activated protein kinase 1)
- MYC (MYC proto-oncogene, bHLH transcription factor)
- TADA3 (transcriptional adaptor 3)
- TNFRSF10B (TNF receptor superfamily member 10b)
